# fs(1)h (P13709) (part 2 of 3)

Organism: Drosophila melanogaster
Source: GTRD 18.06
Method: at least one ChIP-seq meta-cluster of the factor in the promoter, -1000 to +100 bp from the transcription start site

Bound genes, continued:
wde, Su(P), APC10, Plp, lncRNA:CR43918, dgt3, eIF3f1, lawc, Stim, mt:lrRNA, PDZ-GEF, eyg, Brms1, CG14304, CG11168, for, Edc3, loaf, Atxn7, orb, Acox57D-p, Vha55, Gnpnat, zormin, CG17562,
lncRNA:CR44775, CG3071, lncRNA:CR34335, mTor, CG11970, dac, CG1523, kel, Agpat2, CG5174, Start1, CG12560, sncRNA:254, cos, CG6418, Spec2, CG5116, lncRNA:CR44539, Svip, Vmat, CG13671, CG32547, GCC185, CG9775, Rab3-GAP,
d4, snoRNA:Me28S-C3227b, dnc, CG6833, Reck, Amph, SMC3, RpL6, tRNA:Ser-AGA-2-2, ps, dbe, Membrin, CG8861, Kmn1, CG6276, IFT43, IntS4, Pdk1, Pde9, CG15399, Rdh1, aux, hang, CG11755, tRNA:His-GTG-1-1,
PI31, CG13216, CG12725, asRNA:CR43964, BuGZ, Tgs1, CG3631, CG32249, Aos1, Sur-8, CG32163, AP-1sigma, RnrS, Fitm, CG42524, CheB93b, Lrp4, lncRNA:CR45201, Polr2J, ND-MWFE, CG31223, snoRNA:229, CG5188, foxo, Lon,
tRNA:Arg-TCG-2-1, CG13334, fru, pns, Kr-h1, sordd1, nst, eIF4EHP, Blos3, RIOK2, CG31635, CG14671, CG43783, CG5080, Nedd8, CG31287, CG34447, Ggamma1, Skel, pim, CG12081, snoRNA:Psi18S-1347b, CG41378, CG8001, GPHR,
escl, CG7785, Arpc1, CG5112, Tif-IA, snoRNA:Or-aca5, CG32313, ca, chic, CG2611, Hacd1, CG2021, sl, Oseg6, mst, CAP, Pabp2, dlt, mRpS16, Slik, psidin, RPA1, CG2924, Cdep, Cln7,
CG5290, snoRNA:Or-CD11a, su(r), Ald1, Ublcp1, lncRNA:CR32636, tRNA:Glu-TTC-1-1, pbl, Zw10, Nmda1, Acat2, sick, CG11679, NO66, rdog, Aef1, Cyp6a20, CG5815, O-fut2, CG9919, cactin, CG4629, RpS4, NijB, CG2260,
FBgn0266452, CG42245, mRF1, RabX6, Bmcp, Kr-h2, Srrm234, sds22, RpL5, CG43736, CG14186, CG4927, Prosbeta3, qkr58E-1, lncRNA:CR44503, CG30283, E(var)3-9, lncRNA:CR43656, SLC5A11, nxf4, Tom70, eEFSec, goe, MED16, Arl5,
gudu, lncRNA:CR45609, tay, Pp1-87B, Smox, Obp99b, kmr, snoRNA:Me18S-G1620, eRF3, Sse, mthl9, bonsai, PIG-X, squ, Pif1B, Ssdp, AlaRS-m, ko, t-cup, tei, Rad23, snRNA:U4:39B, RasGAP1, Tmep, dally,
CG32022, snRNA:U1:21D, lbe, CG17002, Clbn, GstT1, MED14, ND-23, CG5214, Art1, Atg9, asRNA:CR46262, Cdk7, Phax, Nca, Usp20-33, nuf, ECSIT, dlg1, ND-51, CG8026, CG12096, Grip84, side-II, CG43191,
Gcna, CG8405, tRNA:Asn-GTT-1-1, Ctr9, Mitf, Moe, CG6565, SelR, CG6656, kuk, Prp39, RhoL, Dd, CG17544, Tim9a, lncRNA:CR45212, CG11791, Kdsr, Gycalpha99B, bwa, e(y)2b, nito, Cbp80, tud, Cht2,
CG14767, Dysb, flw, ClC-b, Ranbp21, papi, CG1572, RfC4, chas, CG1750, Psa, lncRNA:CR44619, snoRNA:MeU6-C68, Nup358, Madm, CG16896, lncRNA:CR45245, CG31917, cmet, tRNA:Leu-TAG-1-1, CG7420, CG4537, Ube4B, CG33155, Fatp1,
viaf, CG16865, Polr3G, His3.3A, Mcad, Gbeta5, CG6685, stil, CG7099, CG4291, CG7149, rtet, scra, CG33964, CG3735, CG8046, Ipk2, be, Lipt1, Tsp86D, e(y)2, Mvb12, CG7655, Sirt7, CG31457,
Ucp4A, asRNA:CR44381, Sply, CaMKI, lncRNA:CR44299, Pfdn5, lili, mir-4911, CG5707, Pcyt1, Fntb, sli, asRNA:CR46093, pre-mod(mdg4)-H, GlcT, conv, Rpn13, CG1542, CG32590, Ttc19, Arglu1, CG42496, CG42353, mRpS28, FBgn0028974,
lncRNA:CR44754, Rgk1, Der-2, CG11362, Rev1, Sox102F, CG10053, Alg3, NijA, c(2)M, YME1L, spn-D, eve, FBgn0086081, msps, Sfp26Ad, CG7222, ct, lncRNA:CR44524, CG6282, eIF2D, CG31220, rpk, Tpst, Pop1,
CG14244, DIP2, lncRNA:CR45297, Hers, CG3402, Ank, D12, mus81, tRNA:Phe-GAA-1-7, Muted, FBgn0261353, Gem2, CG6465, Seipin, CG6126, CG4572, CG16758, smo, snoRNA:Or-aca4, FBgn0033359, lncRNA:CR44868, Pus10, mir-2496, Torsin, Arp8,
snoRNA:Psi28S-2949, CG17570, RpL18A, mt:tRNA:Leu-TAG, park, ND-13B, CG2962, CG42518, fmt, CG4452, mats, CG10171, Doc3, FBgn0025683, dmrt93B, Sik3, atl, lncRNA:CR45640, CG45428, FBgn0004364, parvin, tRNA:Gly-TCC-2-2, PolQ, e(r), asRNA:CR45132,
lncRNA:CR44895, CG10669, CG32195, frc, snoRNA:SC35-b, Ih, lncRNA:CR45196, Kpc1, Hacd2, asRNA:CR44293, Sap47, dgo, CG42676, Scm, Sara, Doa, lncRNA:CR43604, key, tRNA:Leu-AAG-1-3, CG13698, CG13928, mt:tRNA:Lys-CTT, CG1316, MED17, CG5568,
CG8839, Alg1, Art7, Nepl4, Synj, prd1, CaBP1, Taf4, Spt6, shrb, CG1896, rst, CG7208, Idgf1, Paf-AHalpha, CG11095, betaTub56D, Bruce, CG40006, asRNA:CR43957, PTPMT1, Atx2, snoRNA:Or-CD11b, geminin, CG12863,
Pfdn4, CG6683, ReepB, Opa1, mRpL16, Dll, Prosbeta5, CG12093, CR33222, lncRNA:CR45530, Remo, Hmbs, sesB, PGRP-LE, Rip11, Lhr, ATPsynE, CG17163, FBgn0029082, Polr2H, VhaM9.7-b, Gnpat, CG17294, asRNA:CR44996, Klp98A,
CG7006, Chrac-16, CG4278, Coq6, ana1, CG5569, asRNA:CR44512, mfrn, DnaJ-60, CG7376, fliI, CG10931, Naa60, a6, CG6937, CG11409, CG8870, tow, Syb, 14-3-3zeta, CG46280, CG42535, Evi5, gek, Hydr2,
TTLL5, CG1317, CG15543, tsu, XRCC1, Cyp9f2, cutlet, pod1, RpL26, UQCR-11, Rad60, Ssk, hng1, Pbp95, BBIP1, eIF3b, Cul1, CG34228, l(2)gl, Pop5, CG13032, Atu, Dcps, Prp19, CG9231,
CG14411, Rab8, Vps36, CG3104, CG8507, Mms19, CAHbeta, CG46281, lt, tea, Srp54k, croc, oc, Dhod, Tep5Psi, CG33062, CG10874, CG7707, Cdc6, CG3032, CG1983, htl, Rab4, BckdhA, Nup98-96,
regucalcin, CG13806, CG13252, eas, CG46311, CG15601, CG32066, Fbw5, sub, CG31279, dachs, Usp1, Phf7, CG13850, tRNA:Leu-CAA-1-1, Rab40, ZnT86D, CtsF, Taf12, CG2701, Spt5, IBIN, Gmppb, mRpL19, CG8079,
teq, CG8569, Nrg, CG17486, CG17266, CG1307, mgr, CG13810, Ubi-p5E, CG11110, CG43066, CG12659, CG43844, scyl, lncRNA:CR43995, Pfas, CG2218, HemK2, mge, MME1, Cep89, Ctr1B, Vha100-4, CG17681, SLIRP2,
salm, CG4069, VhaPPA1-1, CG1416, snoRNA:Me28S-G3081a, GCS2alpha, RhoGAP54D, asRNA:CR45396, Pitslre, CG4041, CecB, Prx2, Rpn10, Spn88Eb, Rbcn-3A, snoRNA:Psi28S-1175a, Sec3, Tim8, asRNA:CR46105, Acsl, mir-282, CG8768, CG17292, CG12698, alpha-PheRS,
Sgt, pps, Rassf, CG8180, Uba1, PNPase, puml, lncRNA:CR43496, RpL27, pum, CG18094, Roc2, Fnta, alc, CycB, VhaM9.7-a, CG10209, nAChRalpha3, aurA, Nipsnap, CG2247, asRNA:CR44168, BI-1, rgr, Tsf3,
mir-4968, CG7289, CG9902, CG9330, cana, CG14803, CG4707, TfAP-2, strat, ras, CHOp24, CG4686, p47, CG34150, glo, CG3040, Sou, ADD1, Trs31, CG7728, mir-4985, CG32196, CG11983, CG33792, jdp,
CG8671, CheB38c, asRNA:CR45929, superdeath, CG30016, CRMP, eIF5, lncRNA:CR43643, twin, cwo, asRNA:CR45663, WRNexo, ND-MNLL, tRNA:Lys-CTT-1-4, CG17816, CG30020, twit, qkr58E-2, Nle, mbf1, CG6023, Adgf-A2, tRNA:Pro-AGG-1-3, lncRNA:CR45541, CG3085,
CG3603, mRpS11, E23, MCTS1, ssp3, CG31111, mRpL44, Pgam5, tRNA:Trp-CCA-2-4, myo, CG8441, Set1, Prp18, Inos, vimar, alpha-Est3, HERC2, CG31075, Snx6, CG11248, pre-mod(mdg4)-U, Clp, cnn, CheB42c, egl,
CG32679, Dh44, tRNA:Arg-ACG-1-1, Atf6, SPoCk, Cen, CG6006, lncRNA:CR31840, CG33095, Hmt4-20, mldr, poe, CG18048, jub, asRNA:CR45714, CG1888, Sox100B, PGAP1, AGO3, C15, fs(1)h, side-IV, CG10336, CG10958, CG12868,
CG1812, alpha-Est8, FBgn0001981, CG42233, fra, GstE11, Adsl, CG1785, asrij, CG31454, Rep, unk, lncRNA:CR44218, RalGPS, CG31145, CSN7, CCT4, fon, CG3407, wrm2, Flo1, Actn3, Sirup, woc, tRNA:Asp-GTC-1-5,
D1, Rab14, Dbp21E2, PRAS40, pug, tRNA:Ala-TGC-2-1, CG3556, TwdlG, snRNA:U2:34ABb, FBgn0264741, Cka, CG17109, Mad, mute, CG7900, asRNA:CR45874, Tcs6, CG4820, LPCAT, Uhg4, Pka-R1, Sirt2, lncRNA:CR44620, Mettl4, CG44139,
Rm62, Zip48C, pkaap, CG8915, CG32812, CG10809, fipi, CG9932, CG13220, CG34348, Snup, beta4GalNAcTB, Gdap2, bora, lncRNA:CR46119, Bsg, CG9205, MED9, Oatp74D, cpb, cad, lab, Orai, Eogt, Nap1,
pico, mRpL22, mahj, E(spl)m3-HLH, CG2126, RpL7A, TfIIA-L, dgrn, CG42673, ATPsynF, CCT6, eEF1delta, Rcd1, snoRNA:Me18S-U1356b, tRNA:Asn-GTT-1-3, asRNA:CR43470, sima, Gug, CG4042, RecQ5, Cdk2, gammaCOP, snf, FBgn0265185, sll,
Pex10, Drice, mus312, Tl, CG5877, lncRNA:CR44933, Rac1, CG45049, Arp2, Cnot4, l(2)dtl, snoRNA:Me18S-C419, Rho1, ALiX, CG12118, CG42810, Nelf-E, eIF2Balpha, Ubc2, Lrr47, CG17721, tRNA:Pro-TGG-1-4, CG14721, grn, Jupiter,
CSN3, Pepck2, tRNA:Val-CAC-2-5, CG8034, Socs44A, fax, Cat, Xrp1, CG18596, CG17364, DCTN1-p150, SpdS, CG46309, Mtap, fwd, lncRNA:CR45914, Paics, CG17068, Atac3, Pdhb, Gpat4, CG3223, aru, klu, l(3)L1231,
IleRS, Smyd4-4, Myt1, tHMG1, Zip99C, mura, Hydr1, CG11699, FBgn0029899, DUBAI, CG18170, Fsn, hfp, RNASEK, Gyc76C, CCDC53, CG7879, stet, mei-9, sncRNA:CR43603, Cyp12c1, slmo, CG6299, stl, Ank2,
Orc2, Snrk, Npc2e, RpL39, Cyp6a22, MSBP, Stam, wcy, tRNA:Ile-AAT-1-1, shep, Tbc1d15-17, CG17019, Acsx2, spir, Trxr1, CLIP-190, CG3500, Ten-a, krz, CG1440, Gbeta76C, idc, Pect, drn, Tango11,
Fdh, CG7772, CG9067, CG7137, Cand1, Sas-6, CG7370, CG10470, Lis-1, Larp4B, Vps39, Echs1, Sp7, CG12576, CG11710, TM9SF3, CG15814, CG18011, CG6066, CG34284, wus, CG2993, P5CDh1, sloth2, mad2,
snoRNA:Psi28S-2562, kibra, Tep4, CG4793, Pfdn2, Nup50, ATPsynbeta, Task7, COX7C, mtSSB, lncRNA:CR44537, boca, CG13707, Akap200, CG11267, rgn, Usp10, CG42568, Nost, CG5151, Eip74EF, Pgant5, Spp, tRNA:Thr-TGT-2-3, Sbf,
unc-4, CG9288, Nemp, pins, Tim10, lncRNA:CR45681, Mcm7, CG32095, mxc, par-1, snoRNA:Psi28S-2622, Ufsp1, CG17834, CG16974, Ns1, Crk, siz, Trpm, Snx27, Zcchc7, Hrb27C, CG34033, CG42536, Aprt, stg,
CG2493, l(3)72Dp, PheRS-m, snoRNA:gcl-a, CG5554, CG14642, hyx, Hel89B, nopo, CG6153, Tbc1d22, CG14220, lncRNA:CR45564, Cpr67Fb, FBgn0010812, lncRNA:CR44587, CCT7, Elp6, CG31516, tRNA:Leu-TAA-2-1, Kif3C, Flacc, asRNA:CR43891, CG2162, lncRNA:CR44741,
lncRNA:CR45298, hiw, Map60, asRNA:CR44850, CG13097, Rok, CG1407, eEF1alpha1, FeCH, Lam, DCTN5-p25, smg, trem, Herc4, Haspin, CG6426, mRpS18A, Vav, lncRNA:CR32660, CG9338, RpS16, mir-318, GABPI, Vha14-1, FBgn0265186,
Fak, CG12702, lncRNA:CR46322, CG3744, JhI-26, Etl1, Cyp6a17, Lap1, Pph13, snoRNA:Psi18S-1377a, tRNA:Arg-CCT-1-2, CG9356, lncRNA:CR44814, CG12341, lncRNA:CR43958, CG12171, Alms1a, CG3902, ppk29, Targ3, mRpL50, CG43210, Pex11c, Rga, CG14135,
CG9837, Prosalpha4, Orc5, lncRNA:CR44339, Fkbp39, CG2972, yellow-c, CG42380, msb1l, Prosbeta6, lncRNA:CR44974, CG5335, beg, insv, tacc, CG10445, Ccdc85, Sr-CI, CG16953, PCNA, RpS20, MTA1-like, pre-mod(mdg4)-V, CG7889, mora,
CG12766, sd, C1GalTA, Srx, CG46314, CG14696, Taf10, mir-986, CG10433, mthl2, CG2186, CG31098, mip130, Glut4EF, Strica, AQP, kuz, CG12541, tRNA:Ile-AAT-1-4, jumu, CG16972, DCP1, Sod2, Coa8, mbt,
CG6729, Syx16, P5cr, Shrm, Smyd3, lncRNA:CR44655, Mpp6, SCAR, IntS1, CG18428, Sf3b1, GstT4, Kal1, CG8728, mmy, GstE6, Lamtor2, LysRS, FLASH, GM130, asRNA:CR46055, lncRNA:CR44545, CG6761, CG3534, c11.1,
CG30394, CG6927, Cypl, CG44040, CG32187, Pp2C1, Marf1, lncRNA:CR43459, CG8298, Ncoa6, CG13829, asRNA:CR44029, His4r, sws, SERCA, CG11035, hdm, lncRNA:CR43144, CG33203, mRpS21, Pyroxd1, Fim, Prps, Caper, CG14285,
lncRNA:CR43301, ATbp, drpr, Col4a1, amrt, CG41099, FBgn0285962, Leash, CG12299, awd, CG5946, Ugt302C1, CG17219, Mgat2, FBgn0039177, RhoGEF4, CG11975, CG30323, CG42497, Sema5c, CG14635, Tina-1, CG1575, CG9331, AP-2alpha,
CG34290, CG3520, Pura, mRpL34, tweek, CG6695, Rpt3R, et, Hsc70-3, mtDNA-helicase, asRNA:CR45142, CG30156, PPP4R2r, CkIIbeta, CG1116, wkd, prod, RpS13, Nt5a, Bcat, FBgn0264751, elav, CG5986, CG34005, Dp1,
FBgn0035416, CG7220, vib, Drep4, CR43281, Spase22-23, wap, Polr3E, Snp, bic, blp, ImpL2, CG8132, crb, CG4259, eIF3e, homer, CG46315, mnd, en, Tcs5, Ptp10D, Mhcl, prtp, Dlip3,
Lasp, PIG-K, tRNA:Leu-AAG-1-1, eco, cnc, CR41320, CG5776, CG14294, SAK, mRpL15, Bacc, tRNA:Glu-CTC-2-1, tej, CG2258, FBgn0031821, CG11444, CG1344, tRNA:Glu-CTC-3-4, tRNA:Arg-TCG-2-4, pre-mod(mdg4)-N, Fie, TyrRS-m, Nup93-2, AlaRS, lncRNA:CR42862,
CG32017, pre-mod(mdg4)-O, Mco4, MED23, MED27, tRNA:Glu-CTC-3-9, CG31997, CG14860, HP1D3csd, Hexo2, CG9416, Sdc, CR43142, PDCD-5, CDase, Proc-R, CG14641, lncRNA:CR44556, CG10466, CG10338, Dok, G9a, CG4945, Appl, Cirl,
Tollo, lncRNA:CR41257, Hml, CG43088, mEFG1, lncRNA:CR44763, asRNA:CR45485, CG31743, mt:CoII, CG10628, CG42837, CR30374, tRNA:Glu-CTC-1-1, CG34183, Noc2, CG31751, Lrch, CSN8, Edem2, CG12929, CG2201, CCT3, Atg1, CG7745, CG14451,
CG6040, snoRNA:Psi28S-1153, CG11342, POLDIP2, asRNA:CR43898, rasp, galla-1, cyp33, mRpS33, Ac76E, svp, CG5026, FBgn0039959, elgi, CG4502, Dlip2, dpr14, l(1)G0196, janA, Tab2, smid, CkIIalpha-i1, Acbp2, PCB, E(spl)mbeta-HLH,
MICU1, X11L, Alg-2, barc, Vps50, SrpRalpha, pre-mod(mdg4)-E, comt, Ada2a, osa, CG5938, snoRNA:Me18S-A1576, CG13954, c12.2, Ndfip, CG1602, cno, CG6287, CG5808, CG3061, Sce, bcn92, Ythdf, CG44002, elm,
spoon, Ssl1, CG17129, CG14483, tth, obe, oxt, AIMP2, CG3632, wda, CG13248, CG13045, CG34015, Tim17b1, glec, CG12935, Sr-CIV, snoRNA:Psi28S-3305b, fy, CG3552, Papst2, CG43317, CG13229, Sec71, CG14273,
lncRNA:CR45354, Ttc1, CG42238, Ilk, Mkp, lncRNA:CR43963, tRNA:Arg-ACG-1-8, Psf3, CG13511, lncRNA:CR46035, Rsf1, rogdi, MBD-R2, RpS28a, snoRNA:Psi18S-1275, Su(var)2-10, CG5541, Prosbeta2R2, AnxB10, CG34250, Slob, LRP1, mir-980, Aptx, Marc,
CG30423, GatB, gol, CG31174, Cnb, CG18766, CG13766, lncRNA:CR44078, Drep2, imd, Mbs, wapl, Cyp6a16, sol, Mp, CG33679, D, Doc1, arr, asRNA:CR45891, CG32301, Zyx, CG10581, qless, mt:tRNA:Tyr-GTA,
shn, Tim17b, Cyp28a5, CG6788, CG6607, oaf, CG7029, csw, Amun, CG42360, Piezo, CG5321, Grip163, tRNA:Leu-CAG-1-1, CG8292, CG10405, pre-mod(mdg4)-Y, FIG4, ZnT77C, Alp12, dgt6, PH4alphaEFB, CG31100, Psn, Dcp-1,
lncRNA:CR45168, asRNA:CR44093, CG32537, Fip1, CG15317, Sil1, Cog3, tRNA:Ile-AAT-1-5, CG32407, ACXD, SclA, lncRNA:CR45668, Gycbeta100B, lncRNA:CR44826, CG30022, CG10341, msk, Tsp42Ef, tRNA:Asp-GTC-1-2, Ugt36A1, RabGGTa, Cyp18a1, CG12608, CG32221, tRNA:Gly-TCC-1-1,
sut1, CG32109, Pef, lncRNA:CR43234, CG14408, CG6231, Gli, CG6847, lin-52, Letm1, CG10621, BBS1, CG10674, Tsf2, AIF, HmgZ, CG1674, CG2887, CG31673, srl, eIF4B, lncRNA:CR45808, l(3)neo38, snoRNA:Edc3-a, lncRNA:CR30055,
lncRNA:CR45355, Bap170, CG8860, CG5087, msl-1, CG8833, Socs16D, Pex5, lncRNA:CR44985, tmod, CG13177, CG15118, mt:ATPase6, CG11714, CG14621, lncRNA:CR44727, CG31674, Phyhd1, CG14401, bru2, Blos2, mab-21, CG13117, CG13148, dve,
ppan, RpL14, Hpf1, CG17648, spri, CG6654, Psi, CG8243, Smyd4-3, lncRNA:CR45539, Pdss2, lncRNA:CR44522, moody, Rpi, tRNA:Val-CAC-2-4, srp, Vps33B, Med, CG7791, Invadolysin, lncRNA:CR45461, CG11686, GstO1, Dad, Nup188,
Cog1, CG30491, su(f), dikar, Cubn2, FBgn0261381, CG17145, UQCR-C2, Sgt1, galectin, TrxT, Pbp49, Rab9, CG6689, tRNA:Ala-AGC-2-11, FBgn0015393, RpS24, S6kII, cup, qkr54B, Pten, Prp16, S, Helz, CG9839,
Tfb4, S6k, CG7202, Cyp6u1, CG7506, Det, Diap1, Eb1, Mgat4a, CG32104, CG8814, fend, Gpo1, Osi2, CG12010, TP53INP, CG6428, CG43796, RNaseX25, PGS1, DIP-epsilon, dnr1, Prosap, CG17261, CG12155,
Arl2, Msp300, hh, mkg-p, inaE, caps, CG6912, lncRNA:CR33963, tRNA:iMet-CAT-1-1, asRNA:CR44107, mib1, Uba3, CG5455, CG13868, Swip-1, lncRNA:CR45183, Tsen34, rnh1, eEF1beta, cN-IIIB, CG43051, CG33228, inc, pnt, CG5377,
ACC, mthl1, CG4098, FBgn0021818, zda, CG4615, Vha16-1, mei-P26, Jheh1, zuc, nAChRalpha7, CG43341, x16, CG4174, CG7840, SPH93, Usp12-46, Trs23, ubl, Spf45, lncRNA:CR43857, asRNA:CR43971, IP3K2, lncRNA:CR43883, CG13319,
CG14053, RhoGAP92B, CG31548, gig, CG17776, unc-104, mRpL2, garz, CG4619, CG12224, Kank, Ekar, Spc25, nrv3, Usp14, kri, Cals, CG6659, wupA, santa-maria, Nep7, Hat1, Ciz1, CG31493, osi,
CG18418, eIF2A, Fer3, CG17985, CG8837, asRNA:CR44321, Su(z)12, mei-W68, Cf2, lncRNA:CR43900, mt:tRNA:Cys-GCA, Chmp1, CG4884, RtGEF, side-V, CG43062, Cyp9c1, cv-c, Gr97a, pAbp, tRNA:Asp-GTC-1-8, FBgn0030170, Dip-B, lncRNA:CR44526, Slimp,
MICAL-like, CG12547, SMC6, CG9986, SdhA, mir-308, CG10947, Pepck1, drm, tRNA:Arg-ACG-1-6, CG16736, CG13937, CG7239, CG6409, Diap2, Polr3D, Tip60, CG7943, blot, Tet, Pp2A-29B, PPO2, CG8197, Atg8a, Tektin-C,
vtd, CG11030, Fam92, robo1, eIF3j, cdm, rho-7, mRpS25, lncRNA:CR44728, lncRNA:CR44206, Sam-S, Pop2, stac, CG9399, Trl, FBgn0033075, Rbpn-5, CG44325, Afti, mt:Cyt-b, p38a, IntS12, ttk, ND-ACP, Roe1,
Cip4, sina, SIDL, Mst85C, snRNA:U5:63BC, gny, CG14667, CG33635, Arfip, lncRNA:CR45566, lncRNA:CR44632, nbs, Nacalpha, Snr1, RpL32, Vps29, Scgalpha, Pink1, CG3277, CG30120, SkpB, CG14618, fz, asRNA:CR46082, ITP,
Erasp, CG6005, Golgin104, CG1233, Rbf2, mia, tRNA:Ile-AAT-1-7, edl, Rbfox1, kto, cu, Gs1l, Dsp1, Bub3, CG34126, CG4676, KLHL18, Ent2, Qsox1, Sec16, Tmtc3, dmt, EMC5, Fem-1, lin,
CG6294, snoRNA:Psi18S-1347a, CG9948, CG2202, eIF2alpha, CG5004, PAPLA1, tRNA:Arg-TCG-1-1, CG9515, Mst84Dd, CG2915, tRNA:Asp-GTC-1-4, CG13775, CG32695, CG6345, RpLP0, Uhg3, CG1943, lncRNA:CR42657, fbp, CG12025, PIG-O, Nop17l, CG8620, spin,
dah, Mtr4, CG5292, CG2519, CG5934, CG2608, Rtf1, CG13559, CG11722, ERp44, CG9044, pon, Pkc53E, CG9752, trsn, Mvl, FBgn0265625, CG9215, CG6983, ms(3)K81, CenB1A, dpr17, Rbsn-5, FBgn0259705, CG45069,
lncRNA:CR45291, Clic, FBgn0044510, dgt5, SelT, Lip4, Gar1, alpha-Man-IIb, CG30427, mir-4943, CG6785, Dhdds, Pi4KIIalpha, CG7322, SdhC, trio, Nph, Ctu2, Nup43, CG18622, CSN5, CG14036, Spn27A, kra, Sras,
T3dh, CG8516, pre-mod(mdg4)-Z, CG44008, fog, Mocs2B, Shawn, PIG-F, SKIP, Tsc1, CG15111, bai, snoRNA:Me28S-U3344a, tRNA:Thr-AGT-1-5, Gprk1, CG4269, lncRNA:CR45352, CG11815, asRNA:CR45907, Hrb98DE, Atg17, Arp1, snoRNA:Psi28S-3405a, CG7139, CG9467,
asRNA:CR45629, RhoGAP5A, tRNA:Thr-AGT-1-1, Patr-1, mRpS35, Orcokinin, Gos28, ana, SrpRbeta, scaf6, brat, snoRNA:M, mir-4942, asRNA:CR44115, CG13315, U4-U6-60K, CG4496, orion, Prim2, Fcp3C, Spf30, NaPi-III, PSMG1, SsRbeta, Gint3,
CG31800, lncRNA:CR44518, CG6325, Rpn6, lncRNA:CR45684, CG4678, Xrcc2, tRNA:Pro-TGG-1-2, CG31908, nsl1, CG7987, fray, Lcp3, pre-mod(mdg4)-AE, BEAF-32, CG13631, CG6425, Wdr59, CG6621, kune, l(1)G0004, Hr51, Smurf, Tspo, Sdhaf3,
CG3777, CG12237, dtn, CG7071, CG10903, ZC3H3, CG15356, CG34330, Rtca, Keap1, sigmar, InR, CG10916, Best1, CG10555, CG9344, SCCRO, CG17683, lncRNA:CR45267, ldbr, CG10417, tRNA:Arg-ACG-1-7, CG14990, CG32264, snRNA:U6:96Ac,
lush, elB, Trm1, CG10467, lncRNA:CR42549, Hyccin, RapGAP1, NELF-B, Cpes, CG7582, sdt, Cdk5, mir-ban, Dys, CG33453, CG7065, CG31689, CG12134, asRNA:CR45175, CG12024, mRpL46, CG1598, Sh3beta, GstT3, CG13321,
CG1161, Arf1, Rich, CG10254, pst, CG4743, MFS18, CG34163, CG13933, asRNA:CR45016, CG34293, CG2100, Nep1, CG1239, CG4751, CG13991, CG6479, Ttd14, lncRNA:CR45582, Mcr, RYBP, FBgn0261014, Bug22, RhoGDI, gammaTub23C,
Top3beta, HtrA2, CG12343, baf, lncRNA:CR43686, SerT, CG4119, CG4627, lncRNA:CR44285, CG44837, CG42656, Nab2, axed, jb, Nadk2, CRAT, Ada, Atg4b, CG15695, CG5446, Utx, Task6, exu, drongo, hth,
pyd, Rpn11, RpS19a, TMEM216, dhd, tRNA:Ser-AGA-2-5, SMC2, Mef2, Acbp1, mirr, CG42304, Etfb, Atg3, nkd, Mtmr6, CG5989, CG3294, pre-mod(mdg4)-L, FBgn0263740, Gk2, CG12375, tRNA:Val-CAC-1-1, CG44004, snoRNA:Or-CD8, COX4,
CaMKII, Aplip1, Phb2, alpha-Catr, CG7966, CG8272, FBgn0086082, Rap1, CG9547, RhoU, retn, Vps16B, Rac2, rau, Sec5, Tango5, Gapvd1, Slbp, LysX, Polr3H, Sas10, msn, RpS3A, CG34331, Rab23,
tRNA:Glu-CTC-3-8, RpS8, CG10576, Trm7-32, mus304, CG5902, Tb, Lsd-2, FBgn0086080, snoRNA:U29:54Eb, CG10348, muc, aop, Oga, Ptx1, RpS18, Sema2a, CG17528, Pex3, tRNA:Ser-GCT-2-5, Bdbt, BubR1, Sk2, chico, grp,
CG9107, Klp68D, Ing5, CG17202, Nepl8, CG10026, Ptpmeg, Map205, CG33493, ScsbetaA, CG15365, soti, gw, 5PtaseI, FBXO11, CG17207, CG3704, ND-B15, CG42726, spd-2, CG15812, Usp32, CG14710, tRNA:Thr-TGT-2-4, nolo,
spi, tho2, CG31344, mars, CG42788, Sym, tRNA:Gly-GCC-1-2, CG31776, lncRNA:CR44726, tRNA:Ser-AGA-3-2, CG5167, CG14182, janB, PAN3, Cyt-c-p, fz2, CG8064, elg1, lncRNA:CR43651, eIF2Bbeta, loj, nemy, CG3308, Rfk, snoRNA:Psi28S-3308,
asRNA:CR11538, Ac78C, COX7B, ND-20, Ak2, MYPT-75D, CG45002, tRNA:His-GTG-2-1Psi, CG34355, SP1173, ss, tara, Ets97D, MagR, Gclc, THG, Polr2A, Tmem43, Vps16A, Pis, Sc2, wake, CG30103, Gs2, FER,
CG18128, CG14194, Pi4KIIIalpha, snoRNA:hts-a, UbcE2M, Arl6IP1, Gmer, Ric, snoRNA:Psi18S-640a, CG1607, lncRNA:CR44679, Nrt, Atf3, Grip75, CG12016, mud, Unc-115a, kni, EloA, Chrac-14, CG5056, snoRNA:Psi18S-920, CG8399, eya, Gdh,
NFAT, Sxl, CG1468, asRNA:CR44266, GlnRS, l(1)G0469, Crtc, Cds, CG11076, Sap130, Prp3, sicily, CecC, Tango2, Zaf1, CG15611, Cyp6a15Psi, CG10265, Pmi, Mical, CG9953, Ltn1, alpha-Est10, Ptip, SA2,
rush, Als2, Mob4, GstD1, CG5961, htt, CG43273, Syx18, Rab1, GstE1, CG7744, FBgn0265180, Grasp65, CG17327, Atg12, CHKov1, pre-mod(mdg4)-K, CG5276, CG14966, primo-1, mRpL10, Nopp140, lncRNA:CR45478, asRNA:CR43629, CG30187,
asRNA:CR45466, CG3420, Art8, CG11151, Obp47b, CG34313, Kmn2, Ufl1, CG45100, amn, CG5757, CG3702, Tsp39D, FBgn0284250, tRNA:Asn-GTT-1-8, CG32075, Acat1, cyr, Xxylt, Polr2K, Taf1, FBgn0026370, Alg12, Rack1, CG4238,
senju, Fas1, Mcm2, snoRNA:Me28S-C2645a, Hsp22, bif, nxf2, nudC, snoRNA:Psi28S-2444, Ripalpha, CG4497, CG7148, Naa80, MED8, snoRNA:Me28S-G2173, DnaJ-1, ImpE3, tRNA:Ala-AGC-2-7, Diedel, CG11247, rl, Oat, sta, asRNA:CR44375, mib2,
CG11596, RnpS1, CG10375, CG33307, Cyfip, Lipt2, mask, Trmt112, Syngr, Usp16-45, RpS10b, snoRNA:U14:30Ea, grau, CG32767, NiPp1, dup, CG14609, CG12253, Nubp2, Parp1, Hus1-like, CG2641, CG6330, tsr, snoRNA:U49:66Db,
tRNA:iMet-CAT-1-5, CR43158, Slh, Cyp6a9, FBgn0052226, Ir48c, CG17652, CG6083, Wsck, Mfap1, CG7970, Nf-YC, Sf3b3, CG34210, Rat1, CG5478, vari, BORCS7, MKP-4, wmd, Mov10, CG15536, Corin, ATPsynG, Ugt317A1,
TTLL12, CG18547, CG9784, CG8526, mRpL23, CG14480, row, Gcn2, CG13510, RhoGAPp190, Dyb, CG16812, CG5646, stmA, Vha100-2, Argk1, mir-967, hebe, Scgbeta, how, mtd, Cyp12a5, CG7083, Herp, Ppox,
EcR, CG10747, CG17328, CG7544, Sec61alpha, lncRNA:CR32385, CG12848, sni, AP-2sigma, GramD1B, meso18E, Nsun2, RpLP2, Yip1d1, dbo, CG5767, CG16986, RpS27A, CG8152, Coq8, CG7183, Lac, CG34242, CG33080, CG42680,
CG10527, Tti1, lbk, tRNA:His-GTG-1-2, CG33941, SLIRP1, CG3907, Polr1E, Uhg7, CG1354, CG14434, ush, Kaz, CG42306, CG4025, RpL40, Mettl5, CG5888, slp2, mio, tRNA:Cys-GCA-1-2, Ddx56, Taf5, lncRNA:CR40469, nes,
JhI-21, CG17928, Sec15, sNPF, CG6966, CG14502, Tsp26A, Oxp, Hmx, CG14478, NHP2, LysB, dmpd, CG4424, Gapdh2, Pomp, htk, CG7632, Ppt2, Gapdh1, CG8924, CG10428, CG31612, lncRNA:CR45181, Ocrl,
CG12384, asl, asRNA:CR44124, GstE10, CtsK1, CG6106, stwl, PGAP3, mh, stj, lncRNA:CR44749, Ddx1, CG17600, Mad1, glu, Pex11ab, Tak1, CG8036, tau, PLCXD, Wdr92, corolla, Vha26, FASN1, CG31436,
CG12974, CG9917, CG30383, lncRNA:CR34044, pall, LSm1, snoRNA:Psi28S-2996, Traf-like, CG7430, Prosbeta1, CG9084, lncRNA:CR44662, AP-2mu, tRNA:Glu-CTC-2-3, CG11808, lncRNA:CR43951, FBgn0036660, kirre, CG3652, lncRNA:CR45567, CG32984, CG32483, Nprl3, CG8372, CG6254,
CG3740, Exn, Elp2, E5, CG7049, Cdk9, snoRNA:SC35-a, CG11790, Aldh-III, Ire1, CG17593, Lsm10, RhoGEF3, CG46306, akirin, Npc2a, aph-1, mRpL42, Ctl2, Spt20, vas, tRNA:Ser-AGA-2-4, BCL7-like, CG15514, tRNA:Cys-GCA-3-1,
CG2921, thoc7, GIIIspla2, CG6171, Npc2b, CG18809, CG4991, Myo61F, CG4612, CG17883, CG13949, Vps53, Bap55, CG13398, lncRNA:CR43985, CG2765, TfIIEbeta, CG16790, CSN4, Bet3, sncRNA:649, CG33303, Prim1, CG31810, FBgn0033465,
lncRNA:CR44720, Polr1F, Nufip, pr, sxc, PGAP5, abo, mir-4978, CG13430, Inx2, Plap, CG13380, HUWE1, CG14562, chm, CG5861, mth, Jon25Bi, mir-4957, twe, tRNA:Glu-TTC-1-4, Nthl1, CG4645, Rap2l, lncRNA:CR44779,
BicC, PAN2, CG13312, CG3748, CG31441, CG1074, Zfrp8, Ufc1, mam, CG15439, CG2003, Chchd3, tRNA:Trp-CCA-2-5, CG34376, muskelin, CG42379, CG13085, Atg18a, CG11771, CG8929, heca, peg, Synd, CG2852, rost
